GO term: negative regulation of conidium formation
Species: Aspergillus nidulans FGSC A4
Database: Gene Ontology annotations
Description: Any process that stops, prevents, or reduces the frequency, rate or extent of conidium formation, a process of producing non-motile spores, called conidia, via mitotic asexual reproduction in higher fungi. Conidia are haploid cells genetically identical to their haploid parent. They are produced by conversion of hyphal elements, or are borne on sporogenous cells on or within specialized structures termed conidiophores, and participate in dispersal of the fungus.
Identifier: GO:0075308
Parent terms: is a negative regulation of cell development; is a negative regulation of sporulation; is a regulation of conidium formation; is a negative regulation of asexual reproduction
Regulates: negatively regulates conidium formation
Aspect: biological process
Evidence codes: IGI genetic interaction; IMP mutant phenotype

Genes annotated directly (8):
- ANIA_08129 (protein sfgA): acts upstream of or within, IMP PMID:16387865
- cyaA: acts upstream of or within, IMP PMID:12046590
- esdC (GTP-binding protein EsdC): acts upstream of or within, IMP PMID:17977758
- ganB: acts upstream of or within, IMP PMID:15280244
- lreA (GATA transcription factor LreA): acts upstream of or within, IMP PMID:18291652
- phoB (protein pho80): acts upstream of or within, IMP PMID:15247298
- sfaD (G protein subunit beta): acts upstream of or within, IGI with AspGD:ASPL0000053122 PMID:10523303; IMP PMID:10523303
- velB (protein velB): acts upstream of or within, IMP PMID:18556559
